Organism: Rattus norvegicus
Source: miEAA, KEGG mature

microRNAs (2):
- rno-miR-23a-3p
- rno-miR-500-3p

microRNA set: Butanoate metabolism
